Set: hsa-let-7d
Species: Homo sapiens
Database: Harmonizome dataset TargetScan Predicted Nonconserved microRNA Targets
Description: microRNA let-7d. microRNAs (miRNAs) are short (20-24 nt) non-coding RNAs that are involved in post-transcriptional regulation of gene expression in multicellular organisms by affecting both the stability and translation of mRNAs. miRNAs are transcribed by RNA polymerase II as part of capped and polyadenylated primary transcripts (pri-miRNAs) that can be either protein-coding or non-coding. The primary transcript is cleaved by the Drosha ribonuclease III enzyme to produce an approximately 70-nt stem-loop precursor miRNA (pre-miRNA), which is further cleaved by the cytoplasmic Dicer ribonuclease to generate the mature miRNA and antisense miRNA star (miRNA*) products. The mature miRNA is incorporated into a RNA-induced silencing complex (RISC), which recognizes target mRNAs through imperfect base pairing with the miRNA and most commonly results in translational inhibition or destabilization of the target mRNA. The RefSeq represents the predicted microRNA stem-loop. [provided by RefSeq, Sep 2009] (NCBI Entrez Gene Database, 406886)
Link: http://www.targetscan.org/cgi-bin/targetscan/vert_70/targetscan.cgi?mirg=hsa-let-7d
Set type: microRNA
Association: target gene-microRNA associations predicted using nonconserved miRNA seed sequences
Measurement: association by computational motif search

Genes (130):
ZCCHC9, ZBP1, VIRMA, ARG2, PARS2, ESR2, PRR23A, SIGLEC14, CYP4F2, ABT1, ZNF792, PLPP5, TNFSF10, C18ORF21, ZNF215, TSEN34, ZNF10, IL22RA1, SIGLEC5, ATG10, ZNF343, FMO4, RBM19, DOK3, LHCGR,
TMEM144, PUS7L, ZNF763, POM121L12, DDTL, RPL36A, POLQ, SSX4, STAG3, SSX5, SSX4B, PLA2G2F, RMI2, CRTAM, VPS33A, SDR42E1, BTN2A1, ST7L, MUC4, ZNF587, RPL34, MRM1, STARD4, SSX7, IFT80,
FAM20A, CTPS2, FNDC9, RGPD8, PARP16, RGPD6, AMACR, SPRYD7, RGPD5, SLC25A40, TMEM132E-DT, CD80, ROBO4, CASZ1, DIP2A, AGXT2, RFT1, PKD1L2, GPIHBP1, XG, TRMT10A, H2BC18, ZNF268, KIF27, AGBL1,
USB1, PABIR3, PRIM2, MMS22L, MC2R, FBXW4, DAPK2, STARD9, UGT3A1, KRT5, ODF2L, MAN2A2, DYNC2LI1, ZC3HAV1, DARS2, SLC35A2, BLOC1S1, ZNF417, NUDT15, DTX3L, C3orf38, TEPSIN, CDKAL1, TMEM167A, EMB,
ZNF577, GPAT3, ABHD14B, PDLIM7, TEKT4P2, NOTCH2NLA, SUOX, H6PD, NAT14, SMARCAD1, ACTMAP, DCN, LOC100507462, PLGLB1, NUGGC, PLCB2, WDR73, PLGLB2, CDH1, HNRNPUL1, FAM120C, GAB3, FMO2, CDIN1, PLCXD1,
RBM12B, GOLGA6L9, TFEC, CCL16, RFWD3
